Gene set: 3t3-l1
Species: Homo sapiens
Database: Harmonizome dataset Phosphosite Textmining Biological Term Annotations
Set type: biological term
Association: protein-biological term associations by occurrence of biological term in abstracts of publications describing phosphosite on protein
Measurement: association by text-mining

Genes (91):
PKN1, RPS6KB1, RALGAPA2, PTPN6, IRS1, MYO5A, CYTH2, THOC5, ARRB1, CEBPB, DCP1A, SH2B2, CREB1, NRIP1, PDPK1, PTK2B, LPIN1, EXOC4, IRS2, FOXO1, CBL, RPTOR, TBC1D1, PDE3B, CAVIN1,
ISCU, RPS6, SGK1, STXBP3, PPARG, EP300, STXBP4, PRKAR2B, SIK1, ADRB2, CEBPA, AKT2, PRKAA1, SLC2A4, PIKFYVE, TSC2, PRKAR2A, TNK2, MTOR, PHB1, GSK3B, LIPE, CYTH1, NFATC4, TNKS,
DGAT1, CBLB, CAD, RPS6KA3, INSR, MAPK8, SRC, CYTH3, AKT1S1, ELK1, INPPL1, SOCS3, MAPK1, TBC1D4, UPF1, RHOQ, NEU3, CDK5, EIF4EBP1, FABP4, LIFR, AKT1, IL6ST, CLASP2, ACACA,
PRKAA2, MAPK3, C2CD5, SYN2, JUN, STK11, MAPK9, PXN, ESYT1, TTYH2, GSK3A, AQP2, WNK1, ATF2, PLIN1, PTK2
